Organism: Homo sapiens
Source: Harmonizome dataset Phosphosite Textmining Biological Term Annotations
Set type: biological term
Association: protein-biological term associations by occurrence of biological term in abstracts of publications describing phosphosite on protein
Measurement: association by text-mining

Genes (63):
- FGFR3 (fibroblast growth factor receptor 3)
- ABL1 (ABL proto-oncogene 1, non-receptor tyrosine kinase)
- KIT (KIT proto-oncogene, receptor tyrosine kinase)
- LAT2 (linker for activation of T cells family member 2)
- MAPK11 (mitogen-activated protein kinase 11)
- IRS1 (insulin receptor substrate 1)
- GNA11 (G protein subunit alpha 11)
- CHN2 (chimerin 2)
- RACK1 (receptor for activated C kinase 1)
- TLR3 (toll like receptor 3)
- TRIP6 (thyroid hormone receptor interactor 6)
- CSF1R (colony stimulating factor 1 receptor)
- PTK2 (protein tyrosine kinase 2)
- PDGFRB (platelet derived growth factor receptor beta)
- LAT (linker for activation of T cells)
- CTTN (cortactin)
- FOXO4 (forkhead box O4)
- SRC (SRC proto-oncogene, non-receptor tyrosine kinase)
- INSR (insulin receptor)
- CD3E (CD3 epsilon subunit of T-cell receptor complex)
- AKT1 (AKT serine/threonine kinase 1)
- SNCA (synuclein alpha)
- PLCG1 (phospholipase C gamma 1)
- PRKACA (protein kinase cAMP-activated catalytic subunit alpha)
- NECTIN2 (nectin cell adhesion molecule 2)
- SHC1 (SHC adaptor protein 1)
- PXN (paxillin)
- FLT3 (fms related receptor tyrosine kinase 3)
- ACTN1 (actinin alpha 1)
- AHR (aryl hydrocarbon receptor)
- SPTLC1 (serine palmitoyltransferase long chain base subunit 1)
- RELA (RELA proto-oncogene, NF-kB subunit)
- ARAP3 (ArfGAP with RhoGAP domain, ankyrin repeat and PH domain 3)
- PECAM1 (platelet and endothelial cell adhesion molecule 1)
- CSF3R (colony stimulating factor 3 receptor)
- ZAP70 (zeta chain of T cell receptor associated protein kinase 70)
- BCR (BCR activator of RhoGEF and GTPase)
- JUN (Jun proto-oncogene, AP-1 transcription factor subunit)
- EGFR (epidermal growth factor receptor)
- KCNA3 (potassium voltage-gated channel subfamily A member 3)
- GHR (growth hormone receptor)
- AKT1S1 (AKT1 substrate 1)
- MAPK1 (mitogen-activated protein kinase 1)
- IL2RB (interleukin 2 receptor subunit beta)
- HCK (HCK proto-oncogene, Src family tyrosine kinase)
- GRB7 (growth factor receptor bound protein 7)
- GSK3B (glycogen synthase kinase 3 beta)
- MAPK14 (mitogen-activated protein kinase 14)
- IL7R (interleukin 7 receptor)
- ERBB3 (erb-b2 receptor tyrosine kinase 3)
- ARHGAP35 (Rho GTPase activating protein 35)
- NOS3 (nitric oxide synthase 3)
- GAB1 (GRB2 associated binding protein 1)
- PPP1R16B (protein phosphatase 1 regulatory subunit 16B)
- STAT6 (signal transducer and activator of transcription 6)
- CTNNB1 (catenin beta 1)
- EPHB1 (EPH receptor B1)
- RAD51 (RAD51 recombinase)
- MAPK3 (mitogen-activated protein kinase 3)
- SYK (spleen associated tyrosine kinase)
- H2BC3 (H2B clustered histone 3)
- OPRM1 (opioid receptor mu 1)
- CDH2 (cadherin 2)

Gene set: phe
